Organism: Mus musculus
Source: Gene Ontology annotations
Aspect: molecular function
Evidence codes: IEA electronic annotation; ISO sequence orthology; ISS sequence or structural similarity

Genes annotated directly (1):
- Cyb5r3 (cytochrome b5 reductase 3): enables, IEA; ISS; ISO

Genes annotated directly: enables, IEA (4):
Cyb5r1 Cyb5r2 Cyb5r4 Cyb5rl

GO term: cytochrome-b5 reductase activity, acting on NADH
Catalysis of the reaction: 2 Fe(III)-[cytochrome b5] + NADH = 2 Fe(II)-[cytochrome b5] + NAD+ + H+.
Identifier: GO:0090524
Parent terms: is a cytochrome-b5 reductase activity, acting on NAD(P)H
